# pancreatic adenocarcinoma cell line

Organism: Homo sapiens
Source: Harmonizome dataset TISSUES Text-mining Tissue Protein Expression Evidence Scores
Set type: tissue
Association: protein-tissue associations from automated text-mining of biomedical literature
Measurement: association by text-mining

Genes (608):
PEX6 KRAS NRAS AKT1 SMAD4 CASP3 MUC4 HRAS CFTR EGFR MAP2K2 CDH1 BAX CCND1 CEACAM6 BRCA2 TP53 MUC1 BCL2L1 CDKN1A MMP9 BIRC5 MMP2 RAD51 TNFSF10
ASPSCR1 ANXA5 IGF1R PARP1 KPNA7 TRIM31 DCK GLI1 CASP8 XIAP STAT3 TGFB1 VEGFA NLRP9 ERBB3 S100P ST3GAL3 PTGS2 MTOR MSLN BCL2L11 ST3GAL4 CASP9 MUC17 CDK2
UPRT CD44 SRC HDAC9 ZEB1 ZNF462 PROM1 CD24 CDH2 CCNB1 CHEK1 CDKN2A SSTR2 SPINK1 ERBB2 SLC29A1 DYRK1B CDK6 VANGL1 MDM2 NLRP2 CLCA2 SMAD2 OGFR CA2
DNTT GIPC2 SST TNFRSF6B TGFBR2 NDRG1 SLC39A4 NFKBIA CDK4 NKD2 PTPN13 NTS SHH CSMD2 RHBDF1 KLF16 LDOC1 FN1 CLCA1 CASP7 CLDN4 WNT7B B3GNT6 CLCA4 PPM1H
S100A4 LSM1 MIR21 NANS PLAU MET MMP7 AKT2 CDC25C OCLN ALOX5 JDP2 DNMT1 CCKBR PCNA EPCAM TYMS BCL2 TYMP WNT8A USP11 HYAL3 ARPC1A EML1 TMEM204
FBXW11 VAMP5 NOTCH1 EIF4EBP1 PPP1R15A IGF1 GRP CCK F2RL1 H2AX RPL39 FADD KRT23 BRCA1 ZHX2 KCNT2 KREMEN2 MUC2 PRKD1 PHLDA3 PRSS1 SSTR5 IL32 GIPC3 ZG16B
RRM2 HMGA1 SLC1A7 NME5 ZEB2 EIF2AK3 MST1 PTEN SOS1 RPL23A FLT1 MAP2K3 TERT ROBO1 TNK1 MBD1 KDR DKK3 FANCG MIRLET7C DYM PSCA KCNT1 SLC28A1 CDK1
WNT8B CA9 MARVELD3 ABCC3 TGFBR1 NEK9 ALOX12 RPS6KB1 KLK7 ABCC5 BOP1 MIR100 MARVELD2 FUT3 LCN2 RAD51C SEBOX HHIP RPLP2 FGFR2 WSB1 RNASE1 NRP1 ABCC4 RNASEH2A
INS GAST MIRLET7B ZNF146 HNF4A PFDN5 CXCL8 FANCC FUT6 TJP1 MAPK1 DNMT3B DNAJA1 THBS1 GIPC1 FUT1 FASLG MPZL2 LGALS1 ANO1 SMO IGHV3-30 CSK PDGFRB ADRM1
FRAT2 HBA1 SIRT1 CTNNAL1 JUN MMP21 DCLK1 KCNN4 HBA2 TRAP1 NEK6 PTCH1 CDKN1B MIR148B MED19 TMPRSS15 CCND3 COL18A1 SEPTIN4 BNIP3 SLC26A6 TNF VANGL2 SLC5A5 PDE6C
FUBP1 BECN1 SLC26A2 SMUG1 WNT6 ZNF197 CCT2 KRT18 TPT1 GGT2P UIMC1 SSR2 BUB1 CXCR2 P2RY2 TMSB10 SESN1 EEF1D FKBP8 WNT2B L1CAM RNF8 DSG2 SELE PSMA1
CTNND1 SCTR GLI2 SLC29A2 CDC25A TP53AIP1 KCNK5 BCL2L10 ABCG2 RASSF2 SMAD7 BBC3 KCNH5 CBX7 NAA10 ETV4 TNFRSF10C ADAM9 CDA REG4 HNRNPA2B1 RGCC ANXA8 XRCC3 VIP
MRPS7 CA4 HOXB7 SEC61A1 KCNH2 DPYD QSOX1 GIT2 RXRA GPRC5A SMAD3 FANCD2 HSP90AA1 ODC1 NKD1 MYO7A AURKAIP1 SLC26A3 WNT10A FOXM1 PPIA HDAC1 IL6 FAM3B ERBB4
C1GALT1C1 ZCCHC7 TSPO MIR185 WNT7A FUT2 FGFR1 MBOAT2 AIFM1 P2RY6 CEP104 ZNF35 AGER FRAT1 FUT7 MMP24 MAL2 RREB1 ABCA12 CTNNB1 SESN2 SELENOI KRT8 ANP32A MST1R
GSK3B TM4SF1 PIDD1 PMAIP1 INSR CHPF CREB1 S100A8 RAD17 NT5E GADD45A EREG SLC26A5 ATF2 ADAM8 COL14A1 OLFM4 INSIG2 SON MGMT MIR10A RAP1B EFNA3 IL6ST PPAN-P2RY11
P2RY11 LTB4R NMBR MIR10B EPS8 CD74 MEGF6 SKI TFAP2A AGR2 FBXW7 PLCZ1 SYCN GRPR CCNE1 HOXA3 HAVCR1 CXCR4 ADGRG1 EVPL ACVR1 ATOH1 RGS11 HDAC3 MIR210
BRS3 REV1 PRKDC HES5 SFRP4 XRCC2 CYTIP LAMP2 MIR22 JAM3 OSR2 GJB2 EXO1 PRSS8 BGN KIF11 SIM2 MAZ MIR96 CCN6 FAP IDH3B USP9X UCK2 CCNG1
SIM1 ATR ACKR5 IL22 AQP8 RAD52 MDK MMP26 ATP6V0A1 PLP1 HIF1A EPHA2 GNE FOXA2 GGT1 CALB2 TFF2 SLC28A2 PSMC6 CLDN1 NGF CLDN7 BHLHE40 GHRH DGUOK
FERMT1 TFF3 FADS1 CCNE2 CTRC G0S2 LMAN1 CDX1 BEST1 RGS19 B3GALNT1 RPS19 FGF7 BBOX1 COL6A3 COX5A ITGB3 FZD3 RORC EBI3 RAD50 TSPAN1 RGS3 PAX4 NEO1
LIN28B MIR107 S100G TXNIP IFNAR2 WNT10B PRIMA1 CXCL12 WNT11 KLK10 SLC4A4 FLT3 OAZ1 CAV1 FRZB SMURF1 PCSK9 EPHB2 MIR146A IRS1 IL2RG BMP10 BID E2F1 WASF3
TFIP11 P2RX4 NEUROG3 COL6A1 SLC1A5 MCL1 HIC1 FUT5 SCGB1D1 CPB1 PPIF NEK8 TENT4A PTPRJ DUOX2 BRD4 MIR31 RPE65 SOX17 LIFR RRM1 COL4A2 PLEC CLDN18 MIR27B
MUC16 NDRG2 CAMK2B FZD8 ATF6 P2RX1 GLI3 ARHGEF1 CLDN3 NUMB FZD10 WNT3A ARHGAP35 CIITA MIR183 ATG12 P2RX2 HIVEP3 MCRIP2 TPI1 MVD FXYD5 ACVR2A RPLP0 E2F3
WNT9B PRP4K TRPC5 GLP1R SLC15A1 FZD5 BCL10 SFRP1 ENPP2 LGALS3BP MIR214 BMP8B ADH1A B4GALT6 ACVR1B TLK1 CDC37 PDS5B PTK6 CDSN SOCS1 PIGR MAPK8 C19orf48P VEGFB
IRS2 LIG1 TFG TEK CDX2 MNT JAK1 RIPK1 JAK2 IL1R1 BHLHE41 STK4 S100A9 LOX MYBL2 PPARG ADA ARHGAP1 GH2 KAT5 WNT5B EGR3 BCL2A1 CARD17P PSAP
APEH SOX18 MNX1 CLN3 MAP4K5 XAF1 FZD6 PAFAH1B1
